integrin alphav-beta3 complex
Mus musculus, Gene Ontology annotations

An integrin complex that comprises one alphav subunit and one beta3 subunit.

Identifier: GO:0034683
Synonyms: alphav-beta3 integrin complex
Parent terms: is a integrin complex
Aspect: cellular component
Evidence codes: IEA electronic annotation; ISO sequence orthology; TAS traceable author statement

Genes annotated directly (3):
- Plp1 (proteolipid protein (myelin) 1): part of, ISO
- Itgav (integrin alpha V): part of, TAS PMID:10965141; IEA; ISO
- Itgb3 (integrin beta 3): part of, IEA; ISO
